Organism: Homo sapiens
Source: Enrichr library Azimuth 2023
Set type: marker genes of a cell type
Resource: https://azimuth.hubmapconsortium.org/

Genes (9):
- AKAP12 (A-kinase anchoring protein 12)
- ROBO2 (roundabout guidance receptor 2)
- RP11-123O22.1
- PCDH7 (protocadherin 7)
- LRRTM4 (leucine rich repeat transmembrane neuronal 4)
- HAS1 (hyaluronan synthase 1)
- LRRN4 (leucine rich repeat neuronal 4)
- LRRC4C (leucine rich repeat containing 4C)
- RP11-404P21.8

Set: Fetal Development-L2-Intestine-Mesothelial Cells
